Organism: Macaca mulatta
Source: Gene Ontology annotations
Aspect: biological process
Evidence codes: IEA electronic annotation

Genes annotated directly (2):
- ST6GALNAC3 (ST6 N-acetylgalactosaminide alpha-2,6-sialyltransferase 3): involved in, IEA
- ST6GALNAC6 (ST6 N-acetylgalactosaminide alpha-2,6-sialyltransferase 6): involved in, IEA

Further genes annotated to more specific terms (44):
ST8SIA3, CLN6, ST3GAL2, B4GALNT1, HEXA, SPTLC2, SPTSSA, B4GALT5, KDSR, GBA1, A3GALT2, SPTLC1, GAL3ST1, TM9SF2, GALC, FUT9, A0A5F8A7H3, PLEKHA8, DEGS1, FA2H, GM2A, GLB1, HEXB, B3GALT1, ST6GALNAC4,
GLA, GBA3, B3GALT4, ST8SIA2, ST8SIA4, ST3GAL3, A4GALT, UGCG, NEU2, NEU3, ST6GALNAC5, B4GALT3, GBA2, B4GALT6, ST3GAL1, B3GALT2, NEU4, NEU1, UGT8

GO term: glycosphingolipid metabolic process
The chemical reactions and pathways involving glycosphingolipids, any compound with residues of sphingoid and at least one monosaccharide.
Identifier: GO:0006687
Synonyms: glycosphingolipid metabolism
Parent terms: is a glycolipid metabolic process; is a sphingolipid metabolic process
Child terms with annotated genes: ganglioside metabolic process (24); globoside metabolic process (2); glycosylceramide metabolic process (13); glycosphingolipid biosynthetic process (29); glycosphingolipid catabolic process (13)
